Organism: Danio rerio
Source: Alliance of Genome Resources curated wild-type expression
Aspect: zebrafish anatomy

Genes expressed here (4):
- lyz (lysozyme): (Larval:Day 5, RNA in situ) PMID:31123027
- mmp9 (matrix metallopeptidase 9): (Pharyngula:Prim-5, RNA in situ) PMID:16459186; (Hatching:Long-pec, RNA in situ) PMID:16459186; 1 more
- mpx (myeloid-specific peroxidase): (Larval:Day 5, RNA in situ) PMID:31123027; (Larval:Day 5, RNA in situ) PMID:36703974; 7 more
- spi1b (Spi-1 proto-oncogene b): (Pharyngula:Prim-5, RNA in situ) PMID:16612391

Structure: mature neutrophil
A fully differentiated neutrophil, a granular leukocyte having a nucleus with three to five lobes connected by slender threads of chromatin, and cytoplasm containing fine inconspicuous granules and stainable by neutral dyes.
Identifier: ZFA:0009049
Synonyms: mature neutrocyte; mature neutrophil leucocyte; mature neutrophil leukocyte; mature neutrophilic leucocyte; mature neutrophilic leukocyte; PMN
Parent terms: is a neutrophil
